Organism: Homo sapiens
Source: miEAA, miRTarBase mature

microRNAs (17):
hsa-miR-124-3p hsa-miR-1266-3p hsa-miR-1343-3p hsa-miR-26b-3p hsa-miR-3199 hsa-miR-339-5p hsa-miR-365a-5p hsa-miR-365b-5p hsa-miR-4292 hsa-miR-4308 hsa-miR-6742-3p hsa-miR-6783-3p hsa-miR-6791-5p hsa-miR-6852-5p hsa-miR-7113-3p hsa-miR-8052 hsa-miR-939-3p

microRNA set: RNPEPL1
